Protein arginine methyltransferase 5 (PRMT5)
Therapeutic Target Database, clinical trial target

Gene: PRMT5
Synonyms: Shk1 kinase-binding protein 1 homolog; SKB1Hs; SKB1 homolog; SKB1; Protein arginine N-methyltransferase 5; Jak-binding protein 1; JBP1; IBP72; Histone-arginine N-methyltransferase PRMT5; HRMT1L5; 72 kDa ICln-binding protein
Class: Methyltransferase
EC number: EC 2.1.1.320
Function: Specifically mediates the symmetrical dimethylation of arginine residues in the small nuclear ribonucleoproteins Sm D1 (SNRPD1) and Sm D3 (SNRPD3); such methylation being required for the assembly and biogenesis of snRNP core particles. Methylates SUPT5H and may regulate its transcriptional elongation properties. Mono- and dimethylates arginine residues of myelin basic protein (MBP) in vitro. May play a role in cytokine-activated transduction pathways. Negatively regulates cyclin E1 promoter activity and cellular proliferation. Methylates histone H2A and H4 'Arg-3' during germ cell development. Methylates histone H3 'Arg-8', which may repress transcription. Methylates the Piwi proteins (PIWIL1, PIWIL2 and PIWIL4), methylation of Piwi proteins being required for the interaction with Tudor domain-containing proteins and subsequent localization to the meiotic nuage. Methylates RPS10. Attenuates EGF signaling through the MAPK1/MAPK3 pathway acting at 2 levels. First, monomethylates EGFR; this enhances EGFR 'Tyr-1197' phosphorylation and PTPN6 recruitment, eventually leading to reduced SOS1 phosphorylation. Second, methylates RAF1 and probably BRAF, hence destabilizing these 2 signaling proteins and reducing their catalytic activity. Required for induction of E-selectin and VCAM-1, on the endothelial cells surface at sites of inflammation. Methylates HOXA9. Methylates and regulates SRGAP2 which is involved in cell migration and differentiation. Acts as a transcriptional corepressor in CRY1-mediated repression of the core circadian component PER1 by regulating the H4R3 dimethylation at the PER1 promoter. Methylates GM130/GOLGA2, regulating Golgi ribbon formation. Methylates H4R3 in genes involved in glioblastomagenesis in a CHTOP- and/or TET1-dependent manner. Symmetrically methylates POLR2A, a modification that allows the recruitment to POLR2A of proteins including SMN1/SMN2 and SETX. This is required for resolving RNA-DNA hybrids created by RNA polymerase II, that form R-loop in transcription terminal regions, an important step in proper transcription termination. Along with LYAR, binds the promoter of gamma-globin HBG1/HBG2 and represses its expression. Symmetrically methylates NCL. Methylates TP53; methylation might possibly affect TP53 target gene specificity. Arginine methyltransferase that can both catalyze the formation of omega-N monomethylarginine (MMA) and symmetrical dimethylarginine (sDMA), with a preference for the formation of MMA.

Drugs by highest clinical status
Phase 2: GSK3326595 (inhibitor); AMG 193
Phase 1: PRT811; PRT543; JNJ-64619178; PF-06939999
Investigative: cmp5 (inhibitor); EPZ015666 (inhibitor); DS-437 (inhibitor)
